# Brain Stem Glioma

Organism: Homo sapiens
Source: DisGeNET, all sources
Class: Neoplastic Process

Score 0.1 to 0.3 (10):
TP53, ACVR1, BRAF, EGFR, FGFR1, H3-3A, IDH1, IDH2, PIK3CA, H3C11

Score below 0.1, mostly text-mined (19):
PAX3 BCL2 CTNNB1 GFAP HIF1A ABCB1 PROM1 MBD2 MSC ABCG2 ABCB6 OLIG2 NES CD274 CHPT1 DHDDS CD276 MIR106B MIR20A

UMLS: C0677865
